Organism: Canis lupus familiaris
Source: Gene Ontology annotations
Aspect: biological process
Evidence codes: IEA electronic annotation

Genes annotated directly (1):
- GATA5 (GATA binding protein 5): involved in, IEA

GO term: positive regulation of cardiac endothelial to mesenchymal transition
Any process that activates or increases the frequency, rate or extent of cardiac endothelial to mesenchymal trnasition.
Identifier: GO:0062000
Parent terms: is a positive regulation of cell differentiation; is a positive regulation of multicellular organismal process; is a regulation of cardiac endothelial to mesenchymal transition
Regulates: positively regulates cardiac endothelial to mesenchymal transition
